# neuron neural crest derived

Organism: Danio rerio
Source: Alliance of Genome Resources curated wild-type expression
Aspect: zebrafish anatomy

Genes expressed here (2):
- elavl3 (ELAV like RNA binding protein 3): (Hatching:Long-pec, RNA in situ) PMID:34365742; (Hatching:Pec-fin, RNA in situ) PMID:34365742
- myo5aa (myosin VAa): (Pharyngula:Prim-15, RNA in situ) PMID:18078791

Further genes annotated to more specific terms (280):
ache, adgrb1a, adra2a, alcama, alcamb, aldoca, als2a, appb, ascl1a, atl1, atp2a3, atp5po, atp6v0cb, atxn2, bicd1a, bicd1b, bmp5, ca8, cacna1ab, cacnb3a, cacnb3b, cadm2a, cadm3, cadm4, calb2a,
calb2b, camk2d1, camkvb, camkvl, cartl, casq2, cbfb, cckb, cenpv, cers1, chata, chchd10, chmp2bb, chodl, chrna2a, chrna6, chrnb2bl, ckbb, clp1, clstn1, clstn2a, cntn1a, cntn2, crestin, cxcr4b,
dab1b, dact3a, dact3b, dazap1, dbh, dcc, dgkh, dla, dlb, dld, dlx3b, dnajb6b, dpysl2b, dpysl3, dpysl4, drgx, dscama, dyrk1aa, dyrk1ab, ebf3a, eml2, entpd3, epb41l3a, erbb3b, esrrb,
esrrga, etv4, fam53b, fgf13a, fgf13b, fignl1, flot1a, flot2a, fmr1, foxp1b, foxp4, fxr1, gad1b, gad2, gata2b, gdnfa, gfra1a, gfra1b, gnaq, gpm6ab, gria1a, gria1b, gria2a, gria2b, gria3a,
gria3b, gria4a, grid2, grid2ipa, grm1a, grm4, grm7p, grna, hand2, hmgb1a, hnrnpa1a, hoxb1a, htr2cl1, inaa, inab, inafm2, insm1a, insm1b, irx3a, irx4a, isl1a, isl2a, isl2b, itpr1b, kcnc3a,
kcng4a, kcnj3a, kidins220b, kitb, klc4, l1cama, l1camb, lhx3, lhx4, lingo4b, lmo1, lrp8, lrrk2, mafba, maptb, mb, mbpa, mc4r, met, mmp25b, mnx1, mnx2a, mnx2b, mpped1, mpz,
myf6, ncam1a, nefma, neurod1, neurog1, nfasca, ngfra, nhsl1a, nhsl1b, nkx2.2a, nkx6-1, nol4lb, nrp1a, nrxn2a, ntrk1, ntrk2a, ntrk3a, olfm1b, olfm2a, olig2, olig4, ompb, oxt, p2rx2, p2rx3a,
p2rx3b, p2rx8, pafah1b1a, pax6a, pbxip1b, pcdh18b, pdlim5a, pdzrn3b, pfkfb3, phactr4b, phox2a, phox2bb, piezo2b, pigk, pink1, pitx2, plcb3, plxdc1, plxna3, plxna4, pnx, ppm1g, ppp1r1b, prdm14, prdm1a,
prickle1b, prkcea, prnprs3, prune2, ptf1a, ptprdb, ptprfa, ptprfb, pvalb6, pvalb7, ret, rgs3a, roraa, rorb, rtn4b, runx1, runx3, sall1a, sall3a, sb:cb979, scn1ba, scn1laa, scn8aa, scn8ab, scrt2,
sema3e, sema5a, sema7a, septin3, septin5a, septin5b, septin8a, septin8b, si:dkey-35i13.1, skor1b, skor2, slit3, sncgb, snrnp70, sp8a, ssbp3a, ssx2ipb, st6galnac5b, st8sia2, st8sia4, stat3, stmn2a, stmn2b, syn2a, syn2b,
syn3, syt2b, syt7b, tal2, tbx20, tbx2b, tfap2a, th, thsd7aa, tlx2, tlx3a, tlx3b, tmem163a, tmem59l, tppp2, trarg1a, trim66, trpa1b, trpc3, trpc4a, trpc5a, trpc7b, trpm2, trpm7, trpv1,
ucn1, vipb, wu:cegs2576, znf385c, znf488

Identifier: ZFA:0009009
Parent terms: is a anatomical entity; is a cell
Child terms with annotated genes: autonomic neuron (18); peripheral neuron (3); afferent neuron (118); efferent neuron (175)
